Organism: Mus musculus
Source: PanglaoDB
Organ: Lungs
Germ layer: Mesoderm

Canonical markers (8):
Ascl3, Clcnkb, Kcnma1, Foxi1, Tfcp2l1, Foxn4, Slc12a2, Cftr

Other markers (4):
- Cyp2f2 (cytochrome P450, family 2, subfamily f, polypeptide 2)
- Scgb1a1 (secretoglobin, family 1A, member 1)
- Slc9a4 (solute carrier family 9 (sodium/hydrogen exchanger), member 4)
- Slc9a7 (solute carrier family 9 (sodium/hydrogen exchanger), member 7)

Cell type: Ionocytes
